Compound: CHEMBL385739
Species: Homo sapiens
Database: DSigDB
Evidence: Therapeutic Target Database

Inhibitor (4):
OXTR AVPR1B AVPR1A AVPR2
